Organism: Homo sapiens
Source: Gene Ontology annotations
Aspect: cellular component
Evidence codes: IBA biological aspect of ancestor; IC inferred by curator; IDA direct assay; IEA electronic annotation; IMP mutant phenotype; IPI physical interaction; ISS sequence or structural similarity; NAS non-traceable author statement; TAS traceable author statement

Genes annotated directly (60):
- ABI2 (abl interactor 2): colocalizes with, IDA PMID:15572692
- ACKR2 (atypical chemokine receptor 2): located in, IDA PMID:23633677
- ACTA1: is active in, IBA | located in, IDA PMID:12849983
- ACTC1: is active in, IBA | located in, IDA PMID:16611632; IDA PMID:19799913
- ACTG1: is active in, IBA | located in, IDA PMID:28493397
- ACTN1 (actinin alpha 1): colocalizes with, IDA PMID:23434115; IDA PMID:24069336
- ACTN2 (actinin alpha 2): located in, TAS PMID:1339456
- ACTN3 (actinin alpha 3): located in, TAS PMID:1339456
- AIF1 (allograft inflammatory factor 1): colocalizes with, IDA PMID:18699778; IBA | located in, ISS (part of microglial cell); IEA
- AIF1L (allograft inflammatory factor 1 like): colocalizes with, IDA PMID:18699778; IBA
- AMOT (angiomotin): located in, IDA PMID:11257124
- ANXA1 (annexin A1): colocalizes with, IDA (part of endothelial cell of umbilical vein; existence overlaps cellular response to vascular endothelial growth factor stimulus) PMID:22773844
- APC2 (APC regulator of Wnt signaling pathway 2): located in, IDA PMID:11691822
- ARHGAP6 (Rho GTPase activating protein 6): located in, NAS PMID:10699171
- AVIL (advillin): located in, IDA PMID:29058690
- BLOC1S6 (biogenesis of lysosomal organelles complex 1 subunit 6): is active in, IEA
- CD2AP (CD2 associated protein): is active in, IEA
- CNP (2',3'-cyclic nucleotide 3' phosphodiesterase): is active in, ISS (part of myelin sheath); IEA
- COBL (cordon-bleu WH2 repeat protein): colocalizes with, ISS; IBA; IEA
- CORO1A (coronin 1A): is active in, IBA | located in, IDA PMID:15800061
- CORO1B (coronin 1B): is active in, IBA | located in, IDA PMID:18775315
- COTL1 (coactosin like F-actin binding protein 1): colocalizes with, IBA
- CTTN (cortactin): colocalizes with, IDA PMID:12151401; IEA
- DMTN: located in, IDA PMID:22927433
- DNAJA3 (DnaJ heat shock protein family (Hsp40) member A3): colocalizes with, IDA PMID:17588722
- DYRK1A (dual specificity tyrosine phosphorylation regulated kinase 1A): colocalizes with, IPI with ACTB PMID:24327345
- EZR (ezrin): located in, IDA PMID:11598191
- GAS2 (growth arrest specific 2): located in, TAS PMID:1607387
- GAS2L1 (growth arrest specific 2 like 1): colocalizes with, IMP PMID:24706950
- GAS2L2 (growth arrest specific 2 like 2): colocalizes with, IMP PMID:24706950
- GJB6 (gap junction protein beta 6): located in, IMP PMID:19285977
- HCK (HCK proto-oncogene, Src family tyrosine kinase): colocalizes with, IDA PMID:15998323
- IQGAP1 (IQ motif containing GTPase activating protein 1): located in, TAS PMID:8670801
- KEAP1 (kelch like ECH associated protein 1): part of, IEA
- LCP1 (lymphocyte cytosolic protein 1): is active in, IBA | located in, IMP PMID:16636079; ISS
- LIMA1: located in, IDA PMID:32496561
- LMOD1 (leiomodin 1): located in, ISS
- LMOD2 (leiomodin 2): located in, IDA PMID:26370058
- LUZP1 (leucine zipper protein 1): located in, IDA PMID:32496561
- MARK2 (microtubule affinity regulating kinase 2): located in, IDA PMID:23902687
- MISP (mitotic spindle positioning): located in, IMP PMID:23574715
- MYO1B (myosin IB): located in, IDA PMID:16219689; IEA
- MYO5A (myosin VA): colocalizes with, IDA PMID:24006491
- MYO6 (myosin VI): located in, ISS
- MYO9B (myosin IXB): is active in, IBA | located in, IDA PMID:16338935; IDA PMID:16616011; IDA PMID:8907710
- PAK1 (p21 (RAC1) activated kinase 1): located in, IDA PMID:9395435
- PALLD (palladin, cytoskeletal associated protein): located in, IDA PMID:11598191
- PAWR (pro-apoptotic WT1 regulator): colocalizes with, ISS
- POF1B: is active in, IBA | located in, IDA PMID:16773570
- RAC1 (Rac family small GTPase 1): colocalizes with, IDA (part of neutrophil; part of cell periphery) PMID:19625648
- RAC2 (Rac family small GTPase 2): colocalizes with, IDA (part of neutrophil; part of cell periphery) PMID:19625648
- RCSD1 (RCSD domain containing 1): located in, IC PMID:15850461
- RHOQ (ras homolog family member Q): located in, IDA PMID:10445846
- SHROOM4 (shroom family member 4): located in, IDA PMID:16249884; IDA PMID:16684770
- SPTBN4 (spectrin beta, non-erythrocytic 4): located in, ISS (adjacent to adherens junction)
- TEK (TEK receptor tyrosine kinase): colocalizes with, IDA PMID:18425119
- TMOD1 (tropomodulin 1): located in, IDA PMID:26370058
- TSC1 (TSC complex subunit 1): colocalizes with, IDA PMID:10806479
- WAS: located in, IDA PMID:8625410
- WIPF1 (WAS/WASL interacting protein family member 1): is active in, IBA | located in, IEA

Genes annotated directly: is active in, IBA (28):
- TWF1
- PLS3 (plastin 3)
- POTEF (POTE ankyrin domain family member F)
- ACTB
- TPM2 (tropomyosin 2)
- CORO2B (coronin 2B)
- DIAPH3 (diaphanous related formin 3)
- AFAP1
- TPM4 (tropomyosin 4)
- TPM1 (tropomyosin 1)
- POTEE (POTE ankyrin domain family member E)
- TPM3 (tropomyosin 3)
- INF2 (inverted formin 2)
- CORO7 (coronin 7)
- ACTL8
- ACTBL2
- DIAPH1 (diaphanous related formin 1)
- FHDC1 (FH2 domain containing 1)
- DIAPH2 (diaphanous related formin 2)
- TWF2
- POTEKP (POTE ankyrin domain family member K, pseudogene)
- CORO2A (coronin 2A)
- PLS1 (plastin 1)
- CORO1C (coronin 1C)
- MYO9A (myosin IXA)
- POTEI (POTE ankyrin domain family member I)
- CORO6 (coronin 6)
- POTEJ (POTE ankyrin domain family member J)

Genes annotated directly: located in, IEA (12):
FLNA, FMN1, FYN, GDPD2, MYO1A, MYO1C, MYO1H, SH2B2, SRC, VPS18, WHRN, YES1

Further genes annotated to more specific terms (23):
ARPC3 CARMIL1 DPYSL3 DUSP22 ESPN JAM3 KPTN LDB3 MYO18B MYO3A NCKAP1 PDLIM1 PDLIM2 PDLIM3 PDLIM4 PDLIM5 PDLIM7 PRICKLE4 RAC3 SPECC1 SPECC1L TMSB15A TMSB15B

GO term: actin filament
A filamentous structure formed of a two-stranded helical polymer of the protein actin and associated proteins. Actin filaments are a major component of the contractile apparatus of skeletal muscle and the microfilaments of the cytoskeleton of eukaryotic cells. The filaments, comprising polymerized globular actin molecules, appear as flexible structures with a diameter of 5-9 nm. They are organized into a variety of linear bundles, two-dimensional networks, and three dimensional gels. In the cytoskeleton they are most highly concentrated in the cortex of the cell just beneath the plasma membrane.
Identifier: GO:0005884
Synonyms: microfilament
Parent terms: is a polymeric cytoskeletal fiber; part of actin cytoskeleton
Child terms with annotated genes: filamentous actin (30)
